Organism: Escherichia coli K-12 MG1655
Source: iModulonDB, dataset precise1k
Method: independent component analysis of an RNA expression compendium
Expression variance explained: 0.14%

Member genes:
- cyoE (b0428): heme O synthase [Coenzyme transport and metabolism]
- cyoD (b0429): cytochrome bo3 ubiquinol oxidase subunit 4 [Energy production and conversion]
- cyoC (b0430): cytochrome bo3 ubiquinol oxidase subunit 3 [Energy production and conversion]
- cyoB (b0431): cytochrome bo3 ubiquinol oxidase subunit 1 [Energy production and conversion]
- cyoA (b0432): cytochrome bo3 ubiquinol oxidase subunit 2 [Energy production and conversion]
- qseB (b3025): DNA-binding transcriptional activator QseB [Transcription]
- qseC (b3026): sensory histidine kinase QseC [Signal transduction mechanisms]
- mdtL (b3710): efflux pump MdtL [Amino acid transport and metabolism]

iModulon: cyoB/kdpE/qseB KO iModulon
Function: cyoB/kdpE/qseF KO
Category: Uncharacterized
